Organism: Gallus gallus
Source: Gene Ontology annotations
Aspect: biological process
Evidence codes: IBA biological aspect of ancestor; IEA electronic annotation

Genes annotated directly (6):
- ATP1A1 (ATPase Na+/K+ transporting subunit alpha 1): involved in, IBA; IEA
- ATP1A2 (ATPase Na+/K+ transporting subunit alpha 2): involved in, IBA
- ATP1A3 (ATPase Na+/K+ transporting subunit alpha 3): involved in, IBA
- ATP1B3 (ATPase Na+/K+ transporting subunit beta 3): involved in, IBA; IEA
- ATP12A (ATPase H+/K+ transporting non-gastric alpha2 subunit): involved in, IBA
- ATP1B1 (ATPase Na+/K+ transporting subunit beta 1): involved in, IBA; IEA

Genes annotated directly: involved in, IEA (6):
CHP1 SCNN1A SCNN1B SCNN1D SCNN1G SLC9A3

GO term: intracellular sodium ion homeostasis
A homeostatic process involved in the maintenance of a steady state level of sodium ions within a cell.
Identifier: GO:0006883
Synonyms: cellular sodium ion homeostasis
Parent terms: is a intracellular monoatomic cation homeostasis; is a sodium ion homeostasis
